GO Molecular Function 2018
Organism: Danio rerio
Source: FishEnrichr
Each entry lists genes annotated to a Gene Ontology molecular function.

cnot7, pan2, cnot8, pan3, parn (poly(A)-specific ribonuclease activity (GO:0004535))
kansl3, kansl2, phf20b, phf20a, kansl1a, kansl1b, mcrs1, kansl1l (histone acetyltransferase activity (H4-K8 specific) (GO:0043996))
si:ch211-256m1, si:dkey-103j14, tasp1, aga, asrgl1, zgc:153169 (beta-aspartyl-peptidase activity (GO:0008798))
uri1, anp32e, arpp19a, ensab, arpp19b, ensaa, ppp1r2 (phosphatase inhibitor activity (GO:0019212))
lrrc23, lrrcc1, washc1, lrriq1, spast, dnal1 (alpha-tubulin binding (GO:0043014))
wbp2nl, cited2, med6, wbp2, tfap2b, cited4b, cited4a (RNA polymerase II transcription coactivator activity (GO:0001105))
blm, smarcal1, zranb3, recql4, recql (annealing helicase activity (GO:0036310))
pi4k2b, pi4kaa, pi4k2a, pi4kb, pi4kab (1-phosphatidylinositol 4-kinase activity (GO:0004430))
glceb, hyi, rpe, glcea, galm, fuom, gne, renbp (racemase and epimerase activity, acting on carbohydrates and derivatives (GO:0016857))
mre11a, stn1, rpa1, rad50, rpa2, pot1 (single-stranded telomeric DNA binding (GO:0043047))
plekha3, si:ch73-269m23, gltpd2b, cptp, cert1b, cert1a, plekha8, gltpb (ceramide 1-phosphate transporter activity (GO:1902388))
gnpat, gpam, si:ch73-21k16, agpat9l, gpat3, gpat2 (glycerol-3-phosphate O-acyltransferase activity (GO:0004366))
adrm1, psme1, psme2, elp2, psme3 (endopeptidase activator activity (GO:0061133))
eif4ba, eif4bb, eif1b, eif4h, abce1, eral1, ptcd3 (ribosomal small subunit binding (GO:0043024))
psme4a, adrm1, psme1, psme2, elp2, psme3, psme4b (peptidase activator activity (GO:0016504))
mbd1b, mbd2, mbd3a, mbd3b, mecp2, lrwd1 (methyl-CpG binding (GO:0008327))
kansl3, kansl2, phf20b, phf20a, kansl1a, kansl1b, mcrs1, kansl1l (histone acetyltransferase activity (H4-K5 specific) (GO:0043995))
slx4, fan1, zgc:110269, mus81, dna2, exo1, fen1 (flap endonuclease activity (GO:0048256))
c1galt1c1, c1galt1b, LOC564281, si:dkey-202e17, c1galt1a (glycoprotein-N-acetylgalactosamine 3-beta-galactosyltransferase activity (GO:0016263))
kdm5c, kdm5ba, jarid2a, jarid2b, kdm5bb (histone demethylase activity (H3-trimethyl-K4 specific) (GO:0034647))
lef1, pagr1, cnot1, nrip1a, nrip1b, znf366, ppid (estrogen receptor binding (GO:0030331))
slx4, fan1, zgc:110269, dna2, exo1, fen1 (5'-flap endonuclease activity (GO:0017108))
slc25a5, slc25a42, slc25a6, si:dkey-251i10, slc25a17, LOC566378, slc25a4 (ADP transmembrane transporter activity (GO:0015217))
papolg, tent4a, tent2, tut1, papola (polynucleotide adenylyltransferase activity (GO:0004652))
nuak1b, nuak1a, nuak2, aurkb, aurka (histone serine kinase activity (GO:0035174))
plekha3, si:ch73-269m23, gltpd2b, cptp, cert1b, cert1a, plekha8, gltpb (ceramide 1-phosphate binding (GO:1902387))
kdm1a, kdm5c, kdm5ba, jarid2a, riox1, jarid2b, kdm5bb (histone demethylase activity (H3-K4 specific) (GO:0032453))
sppl3, sppl2b, bace2, psen1, hm13, ren, napsa, ctsd (aspartic-type endopeptidase activity (GO:0004190))
purba, purab, puraa, purbb, purg (purine-rich negative regulatory element binding (GO:0032422))
pus3, pus7l, pusl1, pus1, dkc1, pus7, trub1, pus10 (pseudouridine synthase activity (GO:0009982))
brms1, brms1lb, sin3b, suds3, sap30l, sin3ab, sin3aa, brms1la (histone deacetylase activity (GO:0004407))
drd1b, LOC563567, drd1a, drd6b, drd7 (dopamine neurotransmitter receptor activity, coupled via Gs (GO:0001588))
chst7, si:ch73-62b13, chst2b, chst3b, chst6, chst2a, chst3a, chst1 (N-acetylglucosamine 6-O-sulfotransferase activity (GO:0001517))
kcnn1b, si:dkey-76p7, kcnn3, kcnn4, kcnn1a (small conductance calcium-activated potassium channel activity (GO:0016286))
akr1a1a, akr1a1b, akr1b1.1, zgc:110366, zgc:56622, si:dkey-180p18 (alcohol dehydrogenase (NADP+) activity (GO:0008106))
sxph, srpra, srp68, meltf, otomp, tfa (signal recognition particle binding (GO:0005047))
LOC100536708, si:ch73-206p6, si:ch211-71m22, si:dkey-62k3, plscr3a, plscr3b (phospholipid scramblase activity (GO:0017128))
si:ch73-195i19, LOC100333524, b3galt11, b3galt10.1, LOC100537407, b3galt2, b3galt1b, b3galt1a (UDP-galactose:beta-N-acetylglucosamine beta-1,3-galactosyltransferase activity (GO:0008499))
nos2a, nos2b, mtrr, pora, ndor1, porb, nos1 (NADPH-hemoprotein reductase activity (GO:0003958))
sgms1b, sgms2a, sgms2b, samd8a, sgms1a (sphingomyelin synthase activity (GO:0033188))
